Set: GOMF_MONOACYLGLYCEROL_LIPASE_ACTIVITY
Species: Mus musculus
Database: MSigDB 2026.2.Mm, GO molecular function
Description: monoacylglycerol lipase activity
Exact source: GO:0047372

Members (19):
Abhd15, Pnliprp2, Abhd16b, Lipe, Lipc, Abhd3, Pnpla6, Abhd2, Ddhd2, Ces1g, Plb1, Faah, Dagla, Abhd6, Abhd16a, Ephx1, Mgll, Daglb, Abhd12
